GO term: positive regulation of developmental process
Species: Bos taurus
Database: Gene Ontology annotations
Description: Any process that activates or increases the rate or extent of development, the biological process whose specific outcome is the progression of an organism over time from an initial condition (e.g. a zygote, or a young adult) to a later condition (e.g. a multicellular animal or an aged adult).
Identifier: GO:0051094
Synonyms: up regulation of developmental process; up-regulation of developmental process; upregulation of developmental process
Parent terms: is a positive regulation of biological process; is a regulation of developmental process
Regulates: positively regulates developmental process
Child terms with annotated genes: positive regulation of mitochondrial fusion (2); positive regulation of mammary gland epithelial cell proliferation (5); positive regulation of embryonic development (13); positive regulation of cell differentiation (374); positive regulation of epidermis development (24); positive regulation of isotype switching (13); positive regulation of muscle organ development (10); positive regulation of developmental growth (49); positive regulation of hair follicle development (4); positive regulation of nervous system development (93); positive regulation of dendritic spine development (11); positive regulation of cartilage development (11); positive regulation of sclerotome development (1); positive regulation of biomineral tissue development (28); positive regulation of neuron projection regeneration (5); positive regulation of synapse maturation (6); positive regulation of mitochondrial fission (11); positive regulation of kidney development (4); positive regulation of animal organ morphogenesis (11); positive regulation of neuron projection arborization (2); positive regulation of dendrite development (7); positive regulation of trophoblast cell migration (4); positive regulation of lymphangiogenesis (1); positive regulation of muscle tissue development (10); positive regulation of stem cell population maintenance (4); positive regulation of lactation (10); positive regulation of vasculature development (90); positive regulation of adipose tissue development (5); positive regulation of apoptotic process involved in development (2); positive regulation of morphogenesis of an epithelium (18); positive regulation of branching morphogenesis of a nerve (1); positive regulation of artery morphogenesis (1); positive regulation of gonad development (6); positive regulation of ovarian follicle development (2); positive regulation of lamellipodium morphogenesis (3); positive regulation of mesenchymal cell proliferation involved in ureter development (1); positive regulation of anterior head development (1)
Aspect: biological process
Further genes annotated only to more specific terms: 576
Evidence codes: IEA electronic annotation

Genes annotated directly: involved in, IEA (12):
ADD1, CCN1, CD40, FLT1, MUL1, NOTCH4, PIK3CD, PTN, RREB1, RUNX1, TGFBR2, TNFRSF11A
